Organism: Mus musculus
Source: miEAA, GO Annotations indirect mature

microRNAs (53):
mmu-miR-466f, mmu-miR-466l-5p, mmu-miR-466n-5p, mmu-miR-1198-5p, mmu-miR-1943-5p, mmu-miR-466q, mmu-miR-185-5p, mmu-miR-3105-5p, mmu-miR-1b-5p, mmu-miR-684, mmu-miR-7214-5p, mmu-miR-466a-3p, mmu-miR-466i-5p, mmu-miR-669c-3p, mmu-miR-466a-5p, mmu-miR-466p-3p, mmu-miR-511-3p, mmu-miR-467f, mmu-miR-883a-5p, mmu-miR-466e-3p, mmu-miR-466h-5p, mmu-miR-466d-5p, mmu-miR-7013-3p, mmu-miR-669m-5p, mmu-miR-425-5p,
mmu-miR-7b-5p, mmu-miR-882, mmu-miR-466e-5p, mmu-miR-466c-3p, mmu-miR-186-5p, mmu-miR-329-5p, mmu-miR-184-3p, mmu-miR-466m-5p, mmu-miR-741-3p, mmu-miR-7234-5p, mmu-miR-3572-3p, mmu-miR-466k, mmu-miR-467g, mmu-miR-466j, mmu-miR-369-5p, mmu-miR-466o-3p, mmu-miR-1187, mmu-miR-466f-5p, mmu-miR-466f-3p, mmu-miR-297b-3p, mmu-miR-5125, mmu-miR-5110, mmu-miR-34b-5p, mmu-miR-466d-3p, mmu-miR-3473a,
mmu-miR-466p-5p, mmu-miR-466b-3p, mmu-miR-466m-3p

microRNA set: negative regulation of cysteine-type endopeptidase activity (GO:2000117)
